# GCM1 (GCM transcription factor 1)

Organism: Homo sapiens
Source: RegNetwork

Targets (9):
CREBBP, ERVFRD-1, ERVW-1, HDAC1, HDAC3, HDAC4, HDAC5, MFSD2A, PGF
